Organism: Drosophila melanogaster
Source: Gene Ontology annotations
Aspect: biological process
Evidence codes: IBA biological aspect of ancestor

Genes annotated directly (1):
- ple (pale): involved in, IBA

GO term: dopamine biosynthetic process from tyrosine
The chemical reactions and pathways resulting in the formation of dopamine (3,4-dihydroxyphenylethylamine) from L-tyrosine, via the metabolic precursor 3,4-dihydroxy-L-phenylalanine (L-dopa). Dopamine is a catecholamine neurotransmitter and a metabolic precursor of norepinephrine and epinephrine.
Identifier: GO:0006585
Synonyms: dopamine anabolism from tyrosine; dopamine formation from tyrosine; dopamine synthesis from tyrosine
Parent terms: is a dopamine biosynthetic process
